Organism: Homo sapiens
Source: Enrichr library Rummagene transcription factors
Set type: gene sets mined from supplementary tables of open-access papers
Resource: https://rummagene.com/

Genes (438):
AADAT, ABCA3, ACOX1, ACSL1, ACSL3, ACTA2, ACTG2, ADM, AFF3, AGA, AGR2, AIG1, AK3, AKR7A2, AKR7A3, AKR7L, ALCAM, ALDH6A1, ALPG, ALPI, ALPP, ANG, ANKRD50, AP1G2, ARHGAP1,
ARHGAP10, ARHGAP44, ARHGEF3, ARID1A, ARID5B, ARMCX3, ARMCX6, ATP1A1, ATP1B1, ATP1B3, ATP2B4, ATP6V0E1, ATP7B, B2M, BASP1, BBX, BCAS1, BCL11B, BEX3, BIK, BLCAP, BLVRA, BMP4, BNIPL, CAB39L,
CABLES1, CADM1, CAMK2N1, CAMLG, CARD19, CASZ1, CCDC106, CCDC92, CCNA2, CCNG2, CD44, CD82, CD9, CDC123, CDKN3, CES4A, CFAP68, CITED2, CLCA2, CLDN14, CMBL, CNIH2, CNIH4, COL1A1, COL3A1,
COL4A5, COQ5, CPE, CREB3L4, CRYZ, CTSB, CTSL, CTSV, CXCR4, CYB561A3, CYB5D2, CYB5R1, CYB5R3, CYBRD1, CYP1B1, CYP2J2, CYP4B1, CYSTM1, DBI, DBNDD2, DCXR, DEGS1, DENND11, DERA, DHRS1,
DHRS4, DHRS4L1, DHRS4L2, DMKN, DNAJB2, DNAJC4, DNMT3B, DNPH1, DPM3, DUSP1, DUSP14, DUT, DYRK4, EBAG9, ECI2, EFNB2, EID2, EIF2AK2, ENC1, ENPP5, ESD, EXOSC8, F3, FAH, FAIM,
FAM110B, FAM241A, FAT1, FBP1, FBXO32, FDPS, FGD3, FGFR4, FGGY, FLOT1, FOS, FOXN3, FOXO4, FRMD6, G6PC3, GALNT10, GAR1, GCA, GCNT1, GLRX5, GNPDA2, GON7, GPRC5C, GRB2, GSTM1,
GSTM3, GSTM5, GSTO2, H1-2, H2AC18, H2AC19, H2AC4, H2AC8, H2AJ, H2BC13, H2BC5, HADH, HBP1, HCAR1, HDDC2, HDGFL3, HEBP1, HGD, HIBADH, HINT1, HIPK2, HMGCS2, HOPX, HOXC13, HSD17B8,
HSPE1, ID2, IDNK, IDUA, IFI27, IFI27L1, IFI27L2, IFI35, IGFBP2, IL18, IMMP2L, INHBB, ISOC1, KCNK1, KHDRBS3, KLF9, KLHDC9, KRABD3, LDAF1, LEPROT, LIMCH1, LMO4, LPCAT4, LPP, LRRN1,
LXN, LYSET, MAFB, MAGED1, MAGED2, MAGEH1, MAPK13, MAPKAP1, MBOAT1, MCCC1, MGST1, MGST2, MICOS10-NBL1, MIF4GD, MLKL, MLLT11, MPLKIP, MPST, MRFAP1, MRFAP1L1, MRPL16, MSRA, MT1X, MT2A, MTARC1,
MTARC2, MTURN, MUL1, MXD4, MYO1B, NAAA, NAMPT, NBL1, NCAM2, NCAPG, NDRG1, NDUFA13, NECAB3, NICN1, NINJ1, NIPAL3, NIPSNAP2, NME4, NME7, NMRK1, NNT, NPC2, NR4A2, NREP, NRSN2,
NSMAF, NT5C3A, NUDT1, NUDT22, OARD1, OCIAD2, OLFML3, OSTC, OVOL2, PALLD, PARD6A, PARP10, PARP14, PARP9, PCNX4, PDCD4, PDLIM3, PDRG1, PFDN6, PHPT1, PIGX, PINK1, PKIB, PLEKHA2, PLEKHF1,
PLIN3, PLS1, PMP22, PNPLA7, POLR1H, POLR2G, POLR3GL, PON3, PPP1R35, PPT1, PRAG1, PRICKLE2, PRICKLE4, PRODH, PRRG2, PRRT3, PSMB8, PSMD8, PTGR1, PTOV1, PTPN14, PTTG1, PTTG2, PTTG3P, QPRT,
RAB13, RAB5C, RABAC1, RAC2, RAI14, RAP1GAP, RAP1GDS1, RARRES1, RCN1, RELL1, RGS2, RHBDD2, RHOBTB3, RIDA, RIPPLY3, RMI2, RNASE4, RNASET2, RND3, RNF128, ROMO1, ROR2, RPL34, RPS29, RTL8A,
RTL8B, RTL8C, RXRA, S100A13, S100A4, S1PR3, SAT1, SBK1, SC5D, SCAND1, SCIN, SCPEP1, SCRN1, SELENOP, SERTAD2, SERTAD4, SGCE, SH3D19, SKP2, SLBP, SLC22A23, SLC25A23, SLC35A1, SLC38A2, SLC3A2,
SLC40A1, SLC44A3, SLC46A3, SLC49A4, SLC50A1, SMCO4, SMIM14, SMIM19, SMPDL3A, SNRNP25, SNURF, SOCS2, SOWAHA, SOWAHC, SPIN4, SPOPL, SPSB3, SPTSSA, SRARP, SSTR2, ST6GAL1, STAT6, STIM1, STOM, SUMF2,
SYBU, SYNE4, TAPT1, TCEA3, TCEAL1, TCEAL3, TCEAL5, TENT5A, TENT5B, TERF1, TERF2IP, TFAP2A, TFCP2, TGFB3, THNSL2, TIMM17B, TINF2, TMEM120A, TMEM135, TMEM179B, TMEM216, TMEM256, TMEM33, TMEM38B, TMEM42,
TMEM60, TMEM62, TMPRSS3, TMSB10, TMSB15A, TOMM34, TPD52L1, TRAPPC2L, TRPS1, TRPV6, TSC22D1, TSC22D2, TSC22D3, TSPYL2, TUBA4A, TUBB2A, TUFT1, TWIST1, UGT1A6, UQCR10, UROD, VAV3, VIPR1, VKORC1, VTCN1,
WBP1, WDR26, YBX3, YPEL3, YPEL5, ZBTB4, ZDHHC4, ZFAND5, ZFP36L2, ZNF185, ZNF32, ZNF358, ZSCAN18

Set: PMC5732738-oncotarget-08-103415-s002.xlsx-CAMA1 DEGs-Genes Differentially Expressed By 1 25 Fold Between Parental CAMA1 Cells And GATA3 Mutant Knock-In Clone GATA3
Study: PMC5732738
